lymph node development
Canis lupus familiaris, Gene Ontology annotations

The process whose specific outcome is the progression of lymph nodes over time, from their formation to the mature structure. A lymph node is a round, oval, or bean shaped structure localized in clusters along the lymphatic vessels, with a distinct internal structure including specialized vasculature and B- and T-zones for the activation of lymphocytes.

Identifier: GO:0048535
Parent terms: is a hematopoietic or lymphoid organ development
Aspect: biological process
Evidence codes: IEA electronic annotation; ISS sequence or structural similarity

Genes annotated directly (1):
- PDPN (podoplanin): involved in, ISS

Genes annotated directly: involved in, IEA (4):
CXCR5, FADD, TNFRSF11A, TRAF3IP2
